Organism: Dictyostelium discoideum
Source: Gene Ontology annotations
Aspect: molecular function
Evidence codes: IBA biological aspect of ancestor; IEA electronic annotation

Genes annotated directly (1):
- dhps: enables, IEA; IBA

GO term: deoxyhypusine synthase activity
Catalysis of the reaction: [eIF5A-precursor]-lysine + spermidine = [eIF5A-precursor]-deoxyhypusine + propane-1,3-diamine. Four sub-reactions have been identified,in which the intermediates remain tightly associated with the enzyme: spermidine + NAD+ = dehydrospermidine + NADH; dehydrospermidine + [enzyme]-lysine = N-(4-aminobutylidene)-[enzyme]-lysine + propane-1,3-diamine; N-(4-aminobutylidene)-[enzyme]-lysine + [eIF5A-precursor]-lysine = N-(4-aminobutylidene)-[eIF5A-precursor]-lysine + [enzyme]-lysine; N-(4-aminobutylidene)-[eIF5A-precursor]-lysine + NADH + H+ = [eIF5A-precursor]-deoxyhypusine + NAD+.
Identifier: GO:0034038
Parent terms: is a transferase activity, transferring alkyl or aryl (other than methyl) groups
